Organism: Homo sapiens
Source: ChEA3 tissue library, endocrine glands
Content: genes co-expressed with the factor in samples of this tissue

Co-expressed genes (300):
RP5-850E9.3, MROH2B, USH1G, CTD-2651C21.3, SLC45A1, CYP26A1, RP11-34H11.3, DNAI2, PPIL1P1, NENFP2, NECAP1P1, RP11-629O4.1, PVALEF, DGAT2L7P, CST9, EIF4BP4, THAP12P8, RP11-47A17.2, CACNG5, LCE5A, RP11-636N17.1, CTD-3187F8.15, RP11-116B19.2, EVX2, BTBD6P1,
LRRC37A12P, USP17L23, OR52E1, HSFX2, AF146191.8, TMEM82, RP11-109L13.5, GPR101, RP13-75G22.1, ASPRV1, CSTP2, MSMB, MICC, OPALIN, BNIP5, RP11-10F11.2, RP11-313I2.10, RP11-419M24.1, VN1R96P, CYP4F9P, RP11-66N5.2, KIF18BP1, FAM197Y9, CTD-2195M18.2, DEFB127,
SCGN, MYRFL, RP11-140C5.3, IZUMO1R, MRPL2P1, ABCG8, TRIM50, FAM27E2, TRBV6-1, ARSLP1, RFPL3, RP11-54C4.2, SDR42E1P1, RP11-182E14.1, MCCD1P2, PPP1R2P4, C8orf74, CTC-447K7.1, CH17-128G5.1, OR4G2P, RP11-791G16.5, RP11-747I9.1, RP1-305G21.1, EPX, RP11-740N7.4,
ALG1L7P, PGLYRP4, OR2A12, MRPL40P1, OR2A5, DNAJA1P5, ENPP7P14, IGLVV-58, IGLVI-38, ACTL9, RP11-266L9.3, RP11-1084J3.3, KRT17P2, AL590762.7, HTR6, AC090954.5, ADAM21P1, RP11-483E23.3, KATNBL1P2, USP17L27, USP17L28, USP17L29, USP17L30, SPACA5B, OR5M4P,
AC105342.1, POM121L2, FOSL1P1, OR5D18, USP17L5, IGHVIII-11-1, GRM5, PABPC1P5, RP11-12L8.2, GAPDHP54, OR6M2P, RFX6, GOLGA6B, UNC93B4, RP11-588L15.1, RP11-433O3.1, TTLL13, RP11-440D17.5, RP11-211A18.2, RP11-101B14.1, RP1-153P14.3, PDSS1P1, CROCCP5, GLYATL1P4, MRPS6P4,
ACTR3BP2, ACE3P, RP11-170N16.1, MTND6P6, RP11-292I17.1, RP11-1217F2.17, SDR42E1P2, RP5-1136G13.1, RP11-355B11.1, AC013403.13, TRIM60P15, FAM166AP10, RP11-503I22.2, RP11-160C18.2, RP11-588F10.1, SDR42E1P4, SPMIP7, RPL12P44, AC000081.2, CTB-95D12.1, HNRNPA1P58, RP11-460I13.6, HLA-P, OR10H1, HAUS1P2,
IGKV1OR2-2, RP11-1100L3.4, CYP19A1, TIFAB, KRT18P15, PRR32, NCLN, ELL2P3, TRAV20, CUBNP3, OR7E148P, PCSK4, NPIPB1P, GABRR3, EGLN1P1, CTC-571O20.1, CYP2G1P, PLBD2, RP11-434D2.10, RP11-844G16.1, SLC46A1, CBX1P4, SIGLEC17P, VDAC1P3, IGKV1-13,
KCNJ18, ALOX15P2, KRT18P8, CHODL, CHCHD4P3, WFIKKN2, RGS9BP, CTA-85E5.6, AC109829.1, RP4-740C4.5, RP11-8L18.2, LIPN, AC144838.3, MAPK4, GLRA1, CYP17A1, TESK1, RP4-758J24.4, FADS2, SCARB1, RP11-368M16.3, AC018755.16, SERPINH1P1, RDH8, FAM131C,
RP1-300I2.2, RP5-1132H15.3, NKAIN1P1, GNL2P1, EPHA8, BRI3P1, VTN, SLC17A1, PLTP, RP11-566K11.2, PEBP1P1, KCNH2, VN1R51P, CTRB2, SHISA8, CALR4P, TMEM198, SORCS3, SLC16A6P1, SAA4, RP11-5P18.10, SCML2P2, RUNDC3B, ZNF213, SF3A3P2,
TTLL11, CFAP119, CHGB, CYP11B2, ALKAL2, DGAT1, CTC-490E21.12, NPY2R, AQP2, SLC47A1, RP11-1281K21.2, SNX21, SERPINE3, ZAN, ADAMTS7P3, RP5-966M1.7, AQP8, TBC1D3D, TMEM179, ST8SIA3, SLC66A1, CABP1, NPTX1, HAUS6P3, AOC3,
SLC1A4, RP11-182J1.14, DMAC1P1, SKAP1, ACTBP7, SH3GL1P1, RPSAP70, TRIM67, PDLIM1P4, SEZ6L, NRTN, SIRPB3P, TSHZ2, LHX8, GNG3, CACNA1E, DDX11L2, SYT2, TTBK1, LSS, RP11-19N8.2, SLC6A2, ZNF275, PIP5K1P1, ARF4P4,
SLC23A2, RP3-407E4.3, INSM1, NKAIN1, NPIPB7, RGN, NYAP1, HIGD1AP17, CYB561D2, MRAS, EBP, ZNF285BP, RP11-567G24.1, RHBDL1, HAND1, C2CD2, KIF1A, PENK, HNRNPA1P14, RP11-452D2.1, PLB1, NEUROD4, HSD3BP2, CYP21A2, ANKRD24

Transcription factor: HOXC8 (homeobox C8)
